Curated Gene Ontology annotations of one organism
Evidence codes: ISS sequence or structural similarity

mitochondrial electron transport, NADH to ubiquinone (biological process, GO:0006120)
- MT-ND1 (NADH-ubiquinone oxidoreductase chain 1): involved in, ISS

mitochondrial respiratory chain complex I assembly (biological process, GO:0032981)
- MT-ND1: involved in, ISS

mitochondrial inner membrane (cellular component, GO:0005743)
- MT-ND1: located in, ISS

NADH dehydrogenase (ubiquinone) activity (molecular function, GO:0008137)
- MT-ND1: enables, ISS

Organism: Euphractus sexcinctus
